Organism: Homo sapiens
Source: Probes & Drugs

Targets (8):
- NPSR1 (neuropeptide S receptor 1): biochemical pActivity 5.5
- SMN1 (survival of motor neuron 1, telomeric): biochemical pActivity 5.0
- HPGD (15-hydroxyprostaglandin dehydrogenase): biochemical pActivity 4.6
- ALDH1A1 (aldehyde dehydrogenase 1 family member A1): biochemical pActivity 5.6
- MAPT (microtubule associated protein tau): biochemical pActivity 5.05
- RXFP1 (relaxin family peptide receptor 1): biochemical pActivity 5.55
- IMPA1 (inositol monophosphatase 1): biochemical pActivity 6.25
- HSD17B10 (hydroxysteroid 17-beta dehydrogenase 10): biochemical pActivity 4.8

Compound: PD229913
